CK1A2
Homo sapiens, KEA3, The Kinase Library library

Content: substrates predicted from peptide-array kinase motifs

Predicted substrates (812):
ABCA1 ABCB1 ABLIM1 ACIN1 ACLY ACOT7 ACTN2 ADRB1 ADRB2 ADSL AEBP2 AFAP1L1 AFAP1L2 AFDN AGAP2 AGL AHDC1 AKAP13 AKNA ALKBH5 ALPK2 ALPK3 ANK2 ANKRD33B ANKRD34B
ANXA2 ANXA6 APC APC2 ARAP1 ARFGAP1 ARFGAP3 ARFGEF2 ARHGAP11A ARHGAP17 ARHGAP19 ARHGAP20 ARHGAP22 ARHGAP35 ARHGAP9 ARHGEF10 ARHGEF17 ARHGEF18 ARHGEF2 ARHGEF26 ARHGEF28 ARHGEF37 ARHGEF40 ARHGEF5 ARID1B
ARL6IP6 ARMCX3 ARPC5 ARRB1 ATG16L1 ATG4B ATOSB ATP1A1 ATRX AURKAIP1 AURKB BAHD1 BAIAP2 BCAS1 BCKDK BCL2L11 BCL9 BEGAIN BLTP1 BLVRA BNIP2 BOD1L1 BOK BRAF BRD4
BRIP1 BRPF1 BTK C2CD2L CA14 CA2 CAMKK1 CAMSAP2 CAND1 CARD11 CASK CAST CBX4 CCDC120 CCDC80 CCDC88A CCR1 CCR5 CD247 CDC25A CDC25B CDC27 CDC42BPA CDCA2 CDH1
CDK12 CDK13 CDK16 CDK17 CDK18 CDR2L CDX1 CENPA CEP131 CEP170 CEP170B CFTR CGNL1 CHAT CHD3 CHD4 CHERP CHKB CHRM1 CIC CLDN23 CLIP1 CLK4 CLTA CLVS2
CNNM4 COIL COPE CPS1 CREBZF CRHR1 CRIP2 CTDSP2 CTDSPL2 CTNND1 CUX1 CWF19L2 CYTH2 DAB2IP DAPK2 DAPP1 DBNL DCAF15 DDA1 DDX10 DEK DENND4C DENND5B DEPDC1B DEPDC5
DESI1 DGKB DGKZ DISP2 DKC1 DLC1 DLG5 DLGAP1 DLGAP4 DLX3 DMAP1 DMXL1 DMXL2 DOCK1 DOCK10 DOCK2 DOCK4 DOCK5 DOCK7 DONSON DSC2 DSN1 DSP DTL DUOX1
DUSP7 DUSP9 ECPAS EEF2 EEF2K EFR3B EHBP1L1 EI24 EIF1AX EIF1AY EIF2A EIF4B EIF4G1 EIF4G2 ELFN1 ELP1 ENAH ENDOG EP400 EPS15L1 EPS8L1 EPSTI1 ESR1 ESR2 ETS2
ETV1 ETV5 EVI2B EVL EXOC3L4 EXOSC3 FAM110A FAM110B FAM171A1 FANCB FANCM FARP1 FARP2 FER FEZ2 FGD1 FGD6 FHIP1B FHOD3 FLNA FLNB FLOT1 FOXO1 FRMD8 FRMPD3
FRY GABRB3 GANAB GEMIN2 GEMIN5 GIMAP8 GIT2 GJD2 GLI1 GLI2 GLI3 GNAI2 GNB5 GOLGA2 GOLGA3 GOLGA8Q GOLGA8R GON4L GPATCH8 GPCPD1 GPR15 GPR161 GPR174 GPR183 GPRIN3
GRAMD1B GRHL1 GRIN1 GRK7 GSDME GTF2I GTSE1 H2BC10 H2BC12 H2BC12L H2BC13 H2BC14 H2BC15 H2BC18 H2BC21 H2BC26 H2BC3 H2BC4 H2BC5 H2BC6 H2BC7 H2BC8 H2BC9 HABP4 HAUS6
HBP1 HEXD HID1 HIVEP1 HLCS HMBOX1 HNRNPK HNRNPU HPS5 HSD17B11 HSPB6 HSPG2 HTR7 HTT HUWE1 HYPK IL13RA1 IL1A INCENP INF2 ING3 INTS3 IRAG1 IRF2BP2 IRF2BPL
IRS1 ISCU ITGB3BP ITPR1 ITPR2 ITPR3 JADE2 JPH1 JPH2 KANK1 KAT7 KCNAB1 KCNAB2 KCNB2 KCNJ1 KCNJ16 KCNJ2 KCNK2 KCNK3 KCNK9 KCNN2 KCTD15 KDM2A KHSRP KIAA1671
KIF13B KIF1A KIF23 KIF26B KIF2C KIT KLC2 KLC3 KLC4 KLF5 KLHDC7B KLHL3 KMT2A KMT2C KNL1 KNOP1 KRT19 KRTCAP3 LAMTOR4 LBH LEMD2 LGALS3 LGMN LIG3 LIMCH1
LIMK2 LIN9 LLGL2 LMO7 LRIF1 LRRFIP2 LSR LTF LUZP1 LYAR LYL1 LYST MACF1 MAFB MAGED2 MAGI3 MAP1B MAP1S MAP2 MAP3K2 MAP3K7 MAP4K1 MAP4K2 MAP7 MARK2
MAST2 MAST4 MCF2L MCM2 MCM5 MCOLN1 MCTP2 MED14 MEX3C MFN2 MICALL1 MIDEAS MINK1 MIP MISP3 MKI67 MLPH MLX MLXIPL MORC2 MORC3 MPRIP MTCL1 MTCL2 MTMR10
MTSS1 MTUS1 MVD MYBBP1A MYBPC1 MYBPC3 MYCBP2 MYCT1 MYD88 MYH2 MYH6 MYH7 MYL11 MYO10 MYO18A MYO7B MYO9B MYOM2 NAB2 NADK NASP NAV1 NBEA NCAPH NCF1
NCOR1 NCOR2 NEB NEDD1 NEDD4L NEFH NET1 NF1 NFATC2 NFIX NGDN NGEF NHS NHSL2 NHSL3 NIBAN1 NIFK NINL NLRP3 NOS1 NOS3 NSD2 NSD3 NUFIP2 NUMA1
NUP153 NXF1 OPTN ORC1 OSBPL10 OSBPL5 OSBPL8 P2RY2 P3H3 PABIR2 PACSIN1 PAK1 PAK3 PAK4 PAK6 PALM2AKAP2 PANK2 PARP10 PBRM1 PCNT PCNX3 PDCD11 PDCD4 PDE3A PDE3B
PDE4D PDZD2 PEBP1 PELI1 PFKFB3 PGK1 PHC2 PHF20 PHF3 PHF8 PHIP PHKA1 PHKB PHLDB1 PHLDB2 PIK3R5 PIP5K1B PITPNB PITPNM2 PITPNM3 PKD2 PKIB PKLR PKP1 PKP3
PLCG1 PLCG2 PLCL1 PLCL2 PLEC PLEK PLEKHA5 PLEKHF2 PLEKHG3 PLEKHM3 PLIN1 PLK1 PLN PLXDC2 PLXNB1 PML PNISR PNN POLA1 POLB POLR1E POP1 PPHLN1 PPL PPM1H
PPP1R10 PPP1R12A PPP1R12C PPP1R13B PPP1R16A PPP1R3D PPP1R3G PPP1R8 PRICKLE3 PRKAR2A PRKAR2B PRKCA PRKD1 PRKD2 PRKD3 PRKDC PRPF38B PRR5 PRRC2C PRRG4 PSAT1 PSEN2 PTGER4 PTPN12 PTPN5
PTPN7 PTPRB PUM2 PXN PYGB PYGL PYGM PYGO2 RALY RAN RANBP1 RANBP3 RAP1GAP RAP1GAP2 RARA RASAL2 RASD2 RASGRF1 RASGRP2 RASIP1 RASSF1 RBBP5 RBM15 RBM15B RBM34
RBM8A RBSN RELCH RELL1 RFX5 RFX7 RGCC RGS18 RHBDF2 RIC1 RIF1 RIN1 RIPOR2 RIPOR3 RND3 RNF19A RNF223 RPH3A RPL13A RPL18A RPL28 RPS7 RPTOR RRP1B RSBN1
RUBCN SACK1E SACK1G SACK1H SAFB SBSPON SCAF1 SCAF11 SCARF1 SCN11A SCN5A SELENON SENP2 SENP6 SEPTIN8 SERPINB9 SETD1A SETD2 SF1 SFSWAP SGO1 SGO2 SH2B1 SH2B3 SH2D3C
SH3KBP1 SH3PXD2B SHANK3 SHE SHROOM3 SIK2 SIRT1 SLC14A2 SLC1A5 SLC24A3 SLC39A3 SLC43A2 SLC66A2 SLC6A15 SLC8B1 SLC9A3 SLF2 SLK SLX4 SLX9 SMARCAD1 SMCHD1 SMTN SNRNP48 SNX6
SON SORBS1 SORBS2 SOWAHA SOX15 SOX9 SP140 SPAG9 SPAST SPATA13 SPATS2 SPEG SPEN SPIRE2 SPN SPTAN1 SREK1 SRRM1 SRRM2 SRRT SRSF10 SRSF11 SRSF2 SRSF7 SSH3
SSX2IP STAMBP STAR STARD8 STEAP3 STIM2 STK11 STK11IP STK17B STK32C STRADA STRN STX12 STX1A STX7 STXBP5 SUGP2 SUPT16H SUPT6H SYNE2 SYNM SYNPO2 TACSTD2 TAL1 TANC1
TANC2 TBC1D4 TBC1D9B TBX15 TBX21 TBX3 TCF12 TCF20 TCF25 TECPR2 TERF2IP TESK2 TEX2 TGFB1I1 TH TIAM2 TICRR TJP1 TJP3 TKFC TLN1 TMEM169 TMEM217 TMEM63B TNFAIP2
TNIP1 TNS1 TNS2 TNS3 TOMM34 TOPORS TOR4A TP53BP1 TP53BP2 TP53RK TPH2 TPR TPX2 TRA2A TRA2B TRPS1 TRPV1 TSC2 TTC39A TTC39B TTC4 TTC7A TTN TUBA1A TUBA1B
TUBA1C TUBA3C TUBA3D TUBA4A TUBB1 TUBB3 TUSC2 TWIST1 TXNDC17 UBE2O UBR4 UBR5 UBXN6 UFL1 UGDH ULK1 UNC45A UPK3BL1 USP11 USP13 USP35 VCP VGLL4 VPS51 VSIG2
VTN WASF2 WDCP WDR62 WNK1 WNK2 WNK4 WRNIP1 WWC1 WWC3 XIRP1 XRCC5 YJU2B YWHAQ ZBTB2 ZBTB44 ZC3H11A ZC3H11B ZC3H12C ZC3H13 ZC3H18 ZDBF2 ZFC3H1 ZFP36L1 ZFYVE26
ZMYM4 ZNF106 ZNF337 ZNF516 ZNF518A ZNF608 ZNF644 ZNF652 ZNF784 ZNF839 ZNRF1 ZW10
